# ZNF148 (zinc finger protein 148)

Organism: Homo sapiens
Source: ChEA3 tissue library, retina
Content: genes co-expressed with the factor in samples of this tissue

Co-expressed genes (300):
ZBTB44 PTAR1 RO60 TBCEL ANKRD13C IPMK SENP6 TBL1XR1 XRN1 PIK3CA SP4 HCFC2 CEP350 RPS6KC1 PGGT1B ANKRD26 ZNF518B ZNF644 KRIT1 ERCC6L2 DENND4C PARG ARL5A RNGTT TNPO1
MAN1A2 PTPN4 TASOR TBC1D12 PHF3 FBXL4 BIRC6 APPL1 LARP1B ZNF484 DCUN1D1 KLHL24 USP45 PIK3R4 CUL5 RB1CC1 COP1 CASP8AP2 LRBA IFT74 ATR ALG10 CDK13 CEP70 MIER3
LIN7C BAG4 PCM1 RANBP2 NPAT UBE2W ETNK1 DENND1B ZDHHC21 LMBRD2 MICU3 PPP4R2 STAM2 RBM27 TMF1 DDX6 BDP1 DNAJB14 DMXL1 ZBTB41 SMU1 BLZF1 RSBN1L RSBN1 ARHGAP12
CEP44 HELQ ZBTB11 ZNF654 PKN2 EDEM3 FAM185BP GAPVD1 TGS1 PARD3 ATP11B CNOT6L MAP3K4 AFF4 CENPC SETX DYNC2H1 CAND1 ZMYM2 R3HCC1L FAM185A UBR3 MFSD8 ZNF876P RP11-213G2.3
TSNAX-DISC1 SNX13 RLF ZGRF1 ZNF518A STAG1 NEK4 RC3H1 TOPORS WDFY3 PPIL4 ZNF451 PPM1A GUSBP9 KLHDC1 MINDY3 KLHL28 MAP3K2 SKIL AKT3 LCORL ZCCHC7 USP1 BLTP3B ACVR2A
PCNX1 HFM1 USP34 MPHOSPH9 ZBTB6 SCAF8 KIF27 NLGN1 AFTPH RIMBP3C ATRNL1 HACE1 FBXO30 KDM5A ZUP1 AC026348.1 HYCC2 PPP4R3B ZZZ3 IBTK CCDC186 PRPF18 ZNF678 TSLIG2 RBM12B
N4BP2 THAP5 IKZF2 CEP295 ZRANB1 SHOC2 AGGF1 ANKAR ELF2 RC3H2 KBTBD3 TTLL7 ARFGEF1 NAA35 ARMC2 RNF2 MSH3 ARHGAP5 ZNF197 SWT1 PPP1R9A RP11-74E24.2 UFL1 PCMTD1 SP3
PTK2 FBXL3 MLH3 RAB11FIP2 BRAP FRYL CEP85L ZBTB43 TMEM161B BARD1 CARNMT1 TTC21B TXNDC16 PIBF1 MIER1 PMS2P3 CAPN7 RP11-98J23.2 BTAF1 SLC25A46 RAB28 SDE2 ARID4B RAB33B ATP2B1
UBE3A ASH1L DIP2B AKAP9 TRIP11 ATAD2B TRIM23 PPP1CB RIF1 GKAP1 MON2 BLTP1 KLHL20 REPS1 EML5 EYS RP11-111H13.1 GFM1 TMTC3 ZNF800 ZNF12 PIKFYVE VCPIP1 CHD1 CWF19L2
TBC1D19 CDKL4 BIVM-ERCC5 OXNAD1 SCLT1 FAM171B ZNF141 NEK1 PCF11 NRSN1 NFXL1 AC006195.2 ZFYVE9 MYCBP2 FYTTD1 SPAG16 ALG10B PDCL ATM TMEM67 OPA1 ACAP2 DCP2 NBEA USP47
ZNF252P METTL14 SBNO1 ZNF214 VPS13A HSPA4 CCDC126 FBXL5 ABHD17B HMBOX1 THAP9 DHTKD1 PRKD3 MAP4K3 SOS2 FUT4 ANKRD36 CEP290 LCOR CTNNB1 TRAPPC13 BMS1P7 ZNF721 GNPDA2 SCAF11
GPR22 EXOC8 SSX2IP ST7L TRPC1 RP11-701H24.9 ZNF292 JMY TENT2 WDR74 GUF1 ZNF638 XPO4 LIN54 DCUN1D4 OTUD1 CDC40 STXBP3 AC125232.1 RFX3 BRAF VPS50 RP11-1415C14.3 P2RY1 STXBP5L
